Organism: Homo sapiens
Source: ChEA3 tissue library, liver
Content: genes co-expressed with the factor in samples of this tissue

Co-expressed genes (300):
CELF6, RP11-295P9.13, NEURL4, PPIEL, RP11-141C7.2, BMS1P3, AF011889.5, RP11-274B21.12, RP11-434D12.1, RP11-574K11.31, RP11-96C23.11, OR5AK3P, RP4-614O4.11, RFPL3S, ATP6AP1L, CTC-479C5.6, RP11-456N14.6, ZNF839, ADH7, WASHC2FP, AC000095.12, ADAM20P1, AC144568.4, ENPP7P4, RP11-69H7.2,
ZNF705EP, RP11-23J9.7, INHCAP, RP11-795F19.5, PCBP2, CTD-2207L17.1, RP5-1173I20.1, RP11-106M3.2, RP11-211N8.3, SDHAP1, CTD-2666L21.1, MED28P7, IGSF22, AGAP10P, RP11-741G21.1, CCL27, PDXDC1, TBC1D26, VPS11, GLUD1P6, STRIP1, FADS2B, RP11-574E24.3, RP11-435F17.3, FAM238A,
FAM86B3P, ZNF518A, ESRRAP2, PYY2, PPP1R2P2, MYOT, CTC-490E21.12, XX-FW81066F1.2, TSGA13, HCG22, FAM25A, OR7E47P, RP11-496H1.1, RP11-382B18.5, RP11-322E11.6, RP11-392E22.5, SLC6A21P, RP11-848G14.2, SPINK7, RP13-210D15.4, RP11-157L3.6, AC018804.6, AC007228.8, SCGB1A1, TEX12,
AC005779.2, RP11-505K9.4, RP11-697N18.3, AC010642.2, BMS1P21, HSFY2, RP11-84A14.6, RP3-465N24.5, PGBD4P3, ZNF705A, RP11-403I13.9, GPR79P, RP11-403I13.4, RP11-369J21.13, BMS1, AC213203.1, PCBP2P1, NUP210P3, CLCA4, CTD-2285G11.1, CCDC179, CC2D2B, IDI2, SLC39A12, RP11-407P15.1,
RP5-937E21.8, PSPC1P1, RP11-15B24.3, CLDN34, FAM238B, GS1-259H13.13, IMPA1P1, CTD-2547E10.6, NKAPP1, RP4-777O23.3, RP11-128B16.5, RNF2P1, RP11-123K3.4, RP1-302G2.5, CALML3, RP11-342A23.1, ZNF23, MRPL35P3, ST13P5, RP11-23J9.6, H3P4, CLCP1, RP11-236F9.2, RP11-303G3.6, FAM91A3P,
RP11-343C2.7, AL365273.1, BP-2171C21.2, DEFB109D, OR5AK2, LA16C-306E5.2, UBE2L2, MUC22, LRRC77P, LMAN1L, PFN1P6, NUS1P2, BMS1P7, API5P2, AC018735.1, HNRNPA1P7, RP11-77K12.5, RP11-403P17.5, SPDYE18, ULK4P2, RP11-508N22.9, GCSHP3, RP11-723O4.3, RP11-100G15.12, AC007389.1,
RP11-1221G12.2, RAB28P5, PFN1P3, CTD-2313N18.7, RP11-346J10.2, RP11-25H11.1, TSSK1B, PSMB3P2, FAM25BP, RP11-475I24.9, RP11-274B21.13, RPL13P6, OR6M3P, RP5-1065J22.4, ATE1OSP, FGF10, ASB15, ZP3RP, HNRNPA1P62, YTHDF3, AP002884.2, TRIM26BP, C5orf67, RPS21P4, RPSAP41,
ST3GAL1P1, RP11-885B4.2, ZNF550, SIGLEC22P, HNRNPCP2, EIF4ENIF1, MIPEPP3, NCOR1P1, DEFB109B, AC004381.8, OFD1P6Y, RPL23AP51, ADRB3, GOLGA8M, CEP164P1, CTC-312O10.2, PFN1P4, ULK4P1, SCAMP1, RP11-212P7.1, ANTXRLP1, RP11-343C2.9, OR5BK1P, EEF1DP2, HMGN2P38,
RP11-73B2.6, RP11-10G12.2, RP11-605P22.1, PTCHD3P1, FAM91A1, IFITM4P, FAM90A26, NLRP3P1, BMS1P4, TRGV1, RP11-58C22.1, RP11-360D2.1, PGA5, NBPF5P, ZFP90, SPDYE12, OR5AK1P, ADAD2, SPTLC1P1, RP11-266K4.1, OR5BT1P, RP3-454G6.2, AC025263.3, RP11-98L12.2, CFAP99,
CPLX3, LINC03124, ENPP7P1, AC023908.1, RBBP4P2, RP11-702H23.2, RSU1P3, PARGP1, SAA2-SAA4, RP11-55J15.2, ZFP92, AC010547.9, AC092798.2, PDPR, FBP2, AC243587.1, HMGN2P5, HAPSTR1, ZNF512, ANKRD7, CCPG1, RP11-1281K21.2, OR2A1, MT1CP, DFFBP1,
DCUN1D2, AC092835.2, CHRNB2, RP11-553K23.2, LINC02881, AC130709.1, CA5B, FAM86HP, HMGN2P28, VN1R34P, RP11-727A23.1, HSD3BP5, CCM2L, AC073135.8, CICP6, RP11-64D22.5, SMIM2, RP11-727A23.8, RP11-330M2.4, CH17-478G19.2, CRNN, AGAP14P, RP11-248C1.3, RP11-143H17.1, C3orf80,
YWHAEP7, DYNLRB2, RPL23AP34, GET1P1, RP11-262H14.11, CD101, RP11-478C6.2, NFATC3, PDZK1P1, ABHD16A, DPPA2P3, PDE4DIPP4, RIOX1, PZP2P, GLUD1P3, PTMAP4, RP11-6B6.3, COX7BP2, TRPC5OS, IQCH, GLUD1P2, ETDB, SMURF2P1, OR10J7P, RP11-495P10.10

Transcription factor: ZNF337 (zinc finger protein 337)
